# secretory vesicle

Organism: Homo sapiens
Source: Harmonizome dataset GO Cellular Component Annotations 2023
Set type: cellular component
Association: gene-cellular component associations from curated gene annotations
Measurement: association by literature curation

Genes (16):
- BAIAP3 (BAI1 associated protein 3)
- BICD1 (BICD cargo adaptor 1)
- DPYSL3 (dihydropyrimidinase like 3)
- DYNLT1 (dynein light chain Tctex-type 1)
- IGF1 (insulin like growth factor 1)
- NKD2 (NKD inhibitor of Wnt signaling pathway 2)
- RAB10 (RAB10, member RAS oncogene family)
- RAB27A (RAB27A, member RAS oncogene family)
- RAB3D (RAB3D, member RAS oncogene family)
- SYT10 (synaptotagmin 10)
- SYTL1 (synaptotagmin like 1)
- SYTL2 (synaptotagmin like 2)
- SYTL3 (synaptotagmin like 3)
- SYTL4 (synaptotagmin like 4)
- SYTL5 (synaptotagmin like 5)
- UNC13D (unc-13 homolog D)

Link: http://amigo.geneontology.org/amigo/term/GO:0099503
